endochondral bone morphogenesis
Mus musculus, miEAA, miRPathDB GO Biological process mature

microRNAs (2):
mmu-miR-133a-3p mmu-miR-133b-3p
